Organism: Arabidopsis thaliana
Source: Gene Ontology annotations
Aspect: biological process
Evidence codes: IDA direct assay

Genes annotated directly (1):
- APS3 (Pseudouridine synthase/archaeosine transglycosylase-like family protein): involved in, IDA PMID:7487067

Further genes annotated to more specific terms (6):
ALB3, CAO, CPSRP54, GAMMA CA1, GAMMA CA2, GAMMA CA3

GO term: protein trimerization
The formation of a protein trimer, a macromolecular structure consisting of three noncovalently associated identical or nonidentical subunits.
Identifier: GO:0070206
Synonyms: protein trimer assembly; protein trimer biosynthesis; protein trimer biosynthetic process; protein trimer formation
Parent terms: is a protein complex oligomerization
Child terms with annotated genes: protein homotrimerization (3); protein heterotrimerization (3)
